Organism: Arabidopsis thaliana
Source: AGRIS AtRegNet

DAP-seq targets, PMID 27203113 (1852):
4CL3, 5PTase12, AAE15, AAP4, AAP5, ABC1, ABC4, ABCA2, ABCB1, ABCB18, ABCG22, ABCG23, ABCG28, ABCG40, ABCG6, ABCI13, ABI3, ABO6, ACA11, ACA7, ACA8, ACBP6, ACLA-2, ACOS5, ACR7,
ACS10, ACS6, ACS8, ACT12, ADS4, ADT6, AGD2, AGL12, AGL36, AGL77, AGL79, AGL95, AGO1, AGP19, AGP30, AGP5, AGP7, AHP1, AHP3, AIG2, AKR2B, AL2, ALDH2C4, ALG10, ALPHA-SNAP1,
AMT1;2, AMT1;3, ANAC026, AO4, AOP3, APA1, APG5, APS2, ARI8, arpc2b, ARR9, ASB1, ASD1, ASF1B, AST56, AT-HF, AT1G01570, AT1G01980, AT1G02110, AT1G02460, AT1G03040, AT1G03520, AT1G04660, AT1G04770, AT1G05135,
AT1G05150, AT1G05170, AT1G05270, AT1G05280, AT1G05370, AT1G05380, AT1G06000, AT1G06340, AT1G06550, AT1G06640, AT1G06645, AT1G07220, AT1G07450, AT1G07680, AT1G07795, AT1G08760, AT1G08910, AT1G09110, AT1G09170, AT1G09310, AT1G09870, AT1G09880, AT1G10410, AT1G10440, AT1G10650,
AT1G11200, AT1G11230, AT1G11340, AT1G11660, AT1G11990, AT1G12000, AT1G12244, AT1G12330, AT1G12340, AT1G12460, AT1G12570, AT1G12990, AT1G13340, AT1G13350, AT1G13370, AT1G14040, AT1G14230, AT1G14460, AT1G14570, AT1G14688, AT1G15002, AT1G15120, AT1G15260, AT1G16770, AT1G17230,
AT1G17277, AT1G17430, AT1G17450, AT1G18265, AT1G18735, AT1G18900, AT1G19110, AT1G19160, AT1G19190, AT1G19840, AT1G21440, AT1G21470, AT1G21530, AT1G21738, AT1G21810, AT1G22180, AT1G22410, AT1G22540, AT1G22900, AT1G23052, AT1G23300, AT1G23560, AT1G23650, AT1G23720, AT1G23724,
AT1G24010, AT1G24130, AT1G24560, AT1G24657, AT1G25275, AT1G26170, AT1G26370, AT1G27100, AT1G27220, AT1G28280, AT1G28410, AT1G28570, AT1G28590, AT1G28640, AT1G28815, AT1G29090, AT1G29380, AT1G29630, AT1G29720, AT1G29880, AT1G30050, AT1G30080, AT1G30090, AT1G30590, AT1G30730,
AT1G30930, AT1G31050, AT1G31072, AT1G31080, AT1G31319, AT1G31720, AT1G31900, AT1G32172, AT1G32190, AT1G32290, AT1G32530, AT1G32650, AT1G33230, AT1G33440, AT1G33530, AT1G33910, AT1G34040, AT1G34418, AT1G34640, AT1G35181, AT1G35186, AT1G35220, AT1G36070, AT1G36210, AT1G36406,
AT1G36420, AT1G36675, AT1G36990, AT1G37012, AT1G40104, AT1G42430, AT1G42490, AT1G42745, AT1G42888, AT1G43030, AT1G43150, AT1G44224, AT1G44542, AT1G44970, AT1G45163, AT1G45231, AT1G47480, AT1G47940, AT1G47980, AT1G48325, AT1G48460, AT1G48570, AT1G48680, AT1G49230, AT1G49490,
AT1G49800, AT1G49990, AT1G50400, AT1G50732, AT1G51320, AT1G51745, AT1G51840, AT1G51870, AT1G51980, AT1G52470, AT1G52565, AT1G52710, AT1G52780, AT1G52820, AT1G52825, AT1G52905, AT1G53010, AT1G53430, AT1G54610, AT1G55200, AT1G55260, AT1G56385, AT1G56390, AT1G56420, AT1G56480,
AT1G56490, AT1G56630, AT1G56700, AT1G57710, AT1G57790, AT1G58110, AT1G58248, AT1G59790, AT1G59910, AT1G60010, AT1G60020, AT1G60180, AT1G60890, AT1G61370, AT1G61650, AT1G61740, AT1G61770, AT1G61890, AT1G62301, AT1G62305, AT1G62350, AT1G62370, AT1G62410, AT1G62450, AT1G62680,
AT1G63060, AT1G63100, AT1G63230, AT1G63295, AT1G63300, AT1G63470, AT1G64270, AT1G64370, AT1G64680, AT1G65150, AT1G65200, AT1G66110, AT1G66130, AT1G66245, AT1G66540, AT1G67328, AT1G67626, AT1G67700, AT1G67865, AT1G68140, AT1G68568, AT1G68660, AT1G69150, AT1G69430, AT1G69572,
AT1G70100, AT1G71000, AT1G71280, AT1G71760, AT1G71870, AT1G72240, AT1G72250, AT1G72490, AT1G72820, AT1G72950, AT1G73350, AT1G73530, AT1G73760, AT1G73820, AT1G74820, AT1G74940, AT1G75290, AT1G75891, AT1G76065, AT1G76170, AT1G76550, AT1G76590, AT1G76800, AT1G77610, AT1G78030,
AT1G78110, AT1G78930, AT1G79170, AT1G79240, AT1G79480, AT1G79640, AT1G80530, AT2G01008, AT2G01010, AT2G01023, AT2G01330, AT2G01580, AT2G01818, AT2G03240, AT2G03330, AT2G03490, AT2G03955, AT2G03958, AT2G04035, AT2G04495, AT2G04925, AT2G04930, AT2G05340, AT2G05635, AT2G05800,
AT2G05812, AT2G06260, AT2G06780, AT2G07000, AT2G07687, AT2G07704, AT2G07811, AT2G08986, AT2G10020, AT2G10830, AT2G10940, AT2G10960, AT2G11140, AT2G11462, AT2G11670, AT2G11820, AT2G11830, AT2G12462, AT2G12780, AT2G13115, AT2G13420, AT2G13660, AT2G14110, AT2G14290, AT2G14460,
AT2G14835, AT2G14860, AT2G14870, AT2G14910, AT2G14950, AT2G15880, AT2G16710, AT2G16870, AT2G16960, AT2G17020, AT2G17055, AT2G17490, AT2G18193, AT2G18465, AT2G18480, AT2G18540, AT2G18560, AT2G18721, AT2G18770, AT2G18890, AT2G19200, AT2G19210, AT2G19385, AT2G19730, AT2G20030,
AT2G20150, AT2G20330, AT2G21100, AT2G21430, AT2G21630, AT2G22080, AT2G22088, AT2G22320, AT2G22335, AT2G22900, AT2G22960, AT2G23300, AT2G23450, AT2G23540, AT2G23690, AT2G23840, AT2G23880, AT2G23900, AT2G24060, AT2G24530, AT2G24830, AT2G24834, AT2G25280, AT2G25670, AT2G25970,
AT2G26090, AT2G26340, AT2G26450, AT2G26780, AT2G27200, AT2G27650, AT2G28080, AT2G28140, AT2G28400, AT2G28540, AT2G28660, AT2G28680, AT2G28940, AT2G29030, AT2G29040, AT2G29210, AT2G29340, AT2G29360, AT2G29600, AT2G29710, AT2G30032, AT2G30050, AT2G30120, AT2G30150, AT2G30350,
AT2G30670, AT2G30720, AT2G30933, AT2G31141, AT2G31210, AT2G31220, AT2G31370, AT2G31730, AT2G32275, AT2G32415, AT2G32430, AT2G32487, AT2G32870, AT2G33175, AT2G33360, AT2G33680, AT2G33705, AT2G33710, AT2G34190, AT2G34250, AT2G34310, AT2G35345, AT2G35850, AT2G36210, AT2G36290,
AT2G36355, AT2G36402, AT2G36550, AT2G36690, AT2G36724, AT2G36860, AT2G37030, AT2G37200, AT2G37290, AT2G37478, AT2G37480, AT2G37800, AT2G38970, AT2G39750, AT2G39805, AT2G39980, AT2G40070, AT2G40116, AT2G40680, AT2G41415, AT2G41473, AT2G41640, AT2G42835, AT2G43150, AT2G43261,
AT2G44130, AT2G44240, AT2G44430, AT2G44660, AT2G44940, AT2G45870, AT2G46040, AT2G46060, AT2G46160, AT2G46230, AT2G46535, AT2G46550, AT2G47500, AT3G01085, AT3G01300, AT3G01760, AT3G02160, AT3G02280, AT3G02430, AT3G02530, AT3G02590, AT3G02810, AT3G02880, AT3G03440, AT3G03570,
AT3G03590, AT3G03700, AT3G03773, AT3G03776, AT3G04540, AT3G04640, AT3G05155, AT3G05390, AT3G05425, AT3G05460, AT3G05640, AT3G05830, AT3G06170, AT3G06470, AT3G07010, AT3G07025, AT3G07300, AT3G07320, AT3G07500, AT3G07910, AT3G08890, AT3G09010, AT3G09032, AT3G09310, AT3G09700,
AT3G09980, AT3G10915, AT3G10986, AT3G11100, AT3G11405, AT3G11415, AT3G11780, AT3G12170, AT3G12760, AT3G12970, AT3G13140, AT3G13226, AT3G13370, AT3G13590, AT3G13857, AT3G14172, AT3G15040, AT3G15070, AT3G15220, AT3G15250, AT3G15300, AT3G15600, AT3G15980, AT3G16210, AT3G16560,
AT3G16710, AT3G16880, AT3G16940, AT3G17090, AT3G17130, AT3G17570, AT3G18350, AT3G18450, AT3G18560, AT3G19340, AT3G19370, AT3G19810, AT3G19910, AT3G20390, AT3G20720, AT3G20760, AT3G21130, AT3G21330, AT3G21670, AT3G21680, AT3G21755, AT3G22022, AT3G22030, AT3G22121, AT3G22142,
AT3G22183, AT3G22430, AT3G22436, AT3G22968, AT3G22970, AT3G23320, AT3G23450, AT3G23460, AT3G23620, AT3G24030, AT3G24190, AT3G24460, AT3G24506, AT3G24600, AT3G24670, AT3G24680, AT3G25030, AT3G25630, AT3G26100, AT3G26110, AT3G26430, AT3G26730, AT3G26770, AT3G26850, AT3G26950,
AT3G27270, AT3G27400, AT3G27570, AT3G27800, AT3G27809, AT3G28153, AT3G28220, AT3G28260, AT3G28400, AT3G28440, AT3G28480, AT3G28550, AT3G28580, AT3G28790, AT3G28918, AT3G28923, AT3G29070, AT3G29130, AT3G29618, AT3G29781, AT3G30122, AT3G30214, AT3G30280, AT3G30712, AT3G30768,
AT3G31422, AT3G32040, AT3G32360, AT3G33055, AT3G33058, AT3G33103, AT3G33131, AT3G33169, AT3G41979, AT3G42047, AT3G42052, AT3G42180, AT3G42190, AT3G42316, AT3G42796, AT3G43126, AT3G43270, AT3G43652, AT3G43828, AT3G44274, AT3G44330, AT3G44450, AT3G44630, AT3G44770, AT3G44830,
AT3G45220, AT3G45680, AT3G45840, AT3G45965, AT3G46410, AT3G47120, AT3G47130, AT3G47590, AT3G47610, AT3G47910, AT3G48120, AT3G48180, AT3G48840, AT3G48970, AT3G49820, AT3G49910, AT3G49930, AT3G50120, AT3G50150, AT3G50230, AT3G50570, AT3G50620, AT3G50690, AT3G51120, AT3G51390,
AT3G51400, AT3G51570, AT3G51750, AT3G51940, AT3G52055, AT3G52072, AT3G53490, AT3G53890, AT3G53960, AT3G54250, AT3G54580, AT3G54940, AT3G54970, AT3G55180, AT3G55646, AT3G55700, AT3G55720, AT3G55870, AT3G57340, AT3G57450, AT3G57540, AT3G57890, AT3G57900, AT3G58060, AT3G58310,
AT3G58330, AT3G58380, AT3G58570, AT3G59310, AT3G59850, AT3G60245, AT3G60340, AT3G60710, AT3G60972, AT3G61825, AT3G62270, AT3G62310, AT3G62710, AT4G00695, AT4G00810, AT4G00910, AT4G01023, AT4G01570, AT4G01670, AT4G01730, AT4G01860, AT4G01920, AT4G02300, AT4G02760, AT4G03090,
AT4G03380, AT4G03405, AT4G03420, AT4G03820, AT4G03876, AT4G03950, AT4G04050, AT4G04077, AT4G04495, AT4G04601, AT4G05040, AT4G05160, AT4G05460, AT4G05582, AT4G06557, AT4G06598, AT4G06613, AT4G06700, AT4G07517, AT4G08035, AT4G08039, AT4G08210, AT4G08220, AT4G08230, AT4G08280,
AT4G08540, AT4G08695, AT4G08850, AT4G08895, AT4G09040, AT4G09462, AT4G09760, AT4G09810, AT4G09830, AT4G09860, AT4G10500, AT4G10510, AT4G10603, AT4G10630, AT4G11030, AT4G11211, AT4G11430, AT4G11790, AT4G12115, AT4G12432, AT4G12690, AT4G12810, AT4G12870, AT4G13120, AT4G13150,
AT4G13215, AT4G13490, AT4G13760, AT4G13790, AT4G14160, AT4G14165, AT4G14315, AT4G14620, AT4G14622, AT4G15160, AT4G15240, AT4G15450, AT4G15960, AT4G16150, AT4G16750, AT4G16765, AT4G17410, AT4G17483, AT4G17800, AT4G17900, AT4G18425, AT4G18810, AT4G18820, AT4G19110, AT4G19112,
AT4G19160, AT4G19370, AT4G19645, AT4G19940, AT4G21520, AT4G21630, AT4G21640, AT4G21895, AT4G21910, AT4G22030, AT4G22050, AT4G22217, AT4G22320, AT4G22440, AT4G22485, AT4G22545, AT4G22560, AT4G22620, AT4G22754, AT4G23000, AT4G23120, AT4G23500, AT4G23930, AT4G24060, AT4G24130,
AT4G24410, AT4G25030, AT4G25090, AT4G26040, AT4G26170, AT4G26210, AT4G26950, AT4G26980, AT4G27570, AT4G27597, AT4G27657, AT4G27740, AT4G27870, AT4G28080, AT4G28340, AT4G28450, AT4G28780, AT4G29240, AT4G29690, AT4G29905, AT4G29970, AT4G30170, AT4G30370, AT4G30620, AT4G30970,
AT4G30975, AT4G31320, AT4G31660, AT4G31760, AT4G31830, AT4G32120, AT4G32295, AT4G32475, AT4G32910, AT4G32950, AT4G33620, AT4G33865, AT4G34170, AT4G34750, AT4G34760, AT4G34790, AT4G34960, AT4G35080, AT4G35980, AT4G36210, AT4G36945, AT4G37290, AT4G38860, AT4G39530, AT4G39756,
AT4G39970, AT4G40011, AT59, AT5G02580, AT5G02890, AT5G03030, AT5G03250, AT5G03380, AT5G03905, AT5G04120, AT5G04885, AT5G05070, AT5G05240, AT5G05570, AT5G06400, AT5G06550, AT5G06700, AT5G06730, AT5G07020, AT5G07400, AT5G07571, AT5G08320, AT5G09720, AT5G09770, AT5G09840,
AT5G10160, AT5G10235, AT5G10340, AT5G10980, AT5G11010, AT5G11225, AT5G11400, AT5G11412, AT5G11560, AT5G11660, AT5G12410, AT5G12440, AT5G12880, AT5G12940, AT5G13181, AT5G13260, AT5G13920, AT5G14150, AT5G14440, AT5G14520, AT5G14700, AT5G14860, AT5G14890, AT5G14920, AT5G14980,
AT5G15010, AT5G15040, AT5G15200, AT5G16070, AT5G16090, AT5G16160, AT5G16200, AT5G16567, AT5G16720, AT5G16920, AT5G17650, AT5G17795, AT5G19060, AT5G19090, AT5G19485, AT5G19750, AT5G19880, AT5G19970, AT5G20090, AT5G20290, AT5G20580, AT5G20670, AT5G21940, AT5G22040, AT5G22080,
AT5G22200, AT5G22550, AT5G22670, AT5G22700, AT5G23110, AT5G23170, AT5G23750, AT5G23840, AT5G23870, AT5G24320, AT5G24340, AT5G24350, AT5G24370, AT5G24580, AT5G24610, AT5G24760, AT5G25970, AT5G26220, AT5G26600, AT5G26620, AT5G26690, AT5G26731, AT5G27330, AT5G27770, AT5G27800,
AT5G27882, AT5G27889, AT5G27920, AT5G27930, AT5G27980, AT5G28145, AT5G28200, AT5G28237, AT5G28295, AT5G28469, AT5G28500, AT5G28515, AT5G28824, AT5G28830, AT5G28940, AT5G29056, AT5G32450, AT5G33280, AT5G34838, AT5G35111, AT5G35290, AT5G35570, AT5G35602, AT5G35732, AT5G35860,
AT5G35890, AT5G35930, AT5G36280, AT5G36980, AT5G37170, AT5G37320, AT5G37476, AT5G37490, AT5G37620, AT5G37870, AT5G38210, AT5G38380, AT5G38610, AT5G38700, AT5G38720, AT5G38810, AT5G39000, AT5G39330, AT5G40000, AT5G40190, AT5G40270, AT5G40340, AT5G40470, AT5G40490, AT5G40500,
AT5G40595, AT5G41071, AT5G41110, AT5G41265, AT5G41320, AT5G41420, AT5G41450, AT5G41630, AT5G41800, AT5G42010, AT5G42092, AT5G42223, AT5G42232, AT5G42567, AT5G42860, AT5G43150, AT5G43190, AT5G43310, AT5G43450, AT5G43530, AT5G43590, AT5G43930, AT5G43960, AT5G44060, AT5G44220,
AT5G44350, AT5G44360, AT5G44390, AT5G44400, AT5G44568, AT5G44720, AT5G44730, AT5G44760, AT5G45240, AT5G45350, AT5G45360, AT5G45630, AT5G45640, AT5G45670, AT5G45720, AT5G45760, AT5G45950, AT5G45960, AT5G46220, AT5G46417, AT5G46600, AT5G46810, AT5G46910, AT5G47020, AT5G47060,
AT5G47400, AT5G47510, AT5G47610, AT5G47710, AT5G47940, AT5G48530, AT5G48550, AT5G48790, AT5G48830, AT5G49350, AT5G49950, AT5G50740, AT5G50860, AT5G50930, AT5G50940, AT5G51055, AT5G51180, AT5G51390, AT5G51510, AT5G51740, AT5G52330, AT5G52380, AT5G53750, AT5G54148, AT5G54630,
AT5G54830, AT5G55010, AT5G55610, AT5G55620, AT5G56240, AT5G56350, AT5G56700, AT5G56747, AT5G56770, AT5G56840, AT5G56865, AT5G56990, AT5G57080, AT5G57120, AT5G57250, AT5G58100, AT5G58620, AT5G58790, AT5G59050, AT5G59790, AT5G60310, AT5G60700, AT5G60940, AT5G61300, AT5G61620,
AT5G61865, AT5G61890, AT5G62210, AT5G62350, AT5G63087, AT5G63350, AT5G64120, AT5G64270, AT5G64401, AT5G64850, AT5G65030, AT5G65120, AT5G65300, AT5G65370, AT5G66010, AT5G66310, AT5G66670, AT5G67200, AT5G67290, ATA1, ATCAD4, ATCSLC08, ATERDJ3B, ATG2, ATG8C,
ATHSRP54A, ATL2, ATL4H, ATMAP65-6, ATPMEPCRB, ATPXG2, ATRER1C1, ATRZ-1A, ATS3, ATX2, B120, B160, BAM5, BAS1, BASS2, BBX12, BCA4, BCAT-1, BCAT4, BCE2, BES1, BGAL8, BGLU17, BIO1, BPM4,
BPS1, BRG1, BRG2, BRI1, BRIZ2, BRL1, BRL3, BT2, BT3, bZIP42, BZIP9, BZO1, C4H, CASP5, CB5-B, CBF4, CBL1, CCoAOMT1, CDC48, CDKC;1, CDKD1;1, CEL5, CER9, CESA5, CHIL,
CHR11, chr31, CHX11, CHX16, CID6, CID9, CINV2, CIPK18, CIPK5, CKA1, ckl10, ckl7, CKX2, CLC-C, CLC-D, CLE6, CM3, CNGC10, CNGC7, CNI1, COBL1, COBL11, COL4, CPD, cpHsc70-2,
CPK15, CPK23, CPK27, CPK31, CPL3, CPNIFS, cPT5, CRF3, CRK12, CRK36, CRLK1, CRR4, CRS1, CSLA02, CSLB06, CSLC6, CSR1, CTC1, CWLP, CYCA1;1, CYCD5;1, CYCJ18, CYCP3;2, CYP705A24, CYP716A1,
CYP716A2, CYP71A28, CYP721A1, CYP76G1, CYP79B3, CYP81D5, CYP81F3, CYP82C3, CYP83A1, CYP86A8, CYP94B1, CYP96A11, CYP96A4, CYP96A9, CYSC1, DAC, DAD2, DCL4, DEG14, DEG3, DEK1, DET1, DFB, DFL1, DHDPS1,
DIM1A, DIN4, DML3, DMP7, DMR6, DMS3, DOT1, DOT3, DRL1, DRP5A, DTX35, ECT1, ECT6, EIF4G, ELF4-L3, ELF8, EMB1144, EMB1303, EMB1586, emb1967, EMB2001, EMB2024, EMB2369, emb2735, EMB2745,
EMB2768, EMB2773, EMB2775, EML1, ENODL21, ENODL9, ENT7, EPF2, ERA1, ERCC1, ERD6, ERF1, ERF110, Erv1, ESB1, ESE3, ESL1, ESP, EXL3, EXP3, EXPA8, EXPA9, EXPB5, EXT13, FAD6,
FAP3, FAS4, FaTA, FATB, FBH2, FBS1, FC2, FdC1, Fes1C, FIB, FIP2, FLA15, FLD, FLN1, FLP1, FLS1, FLS2, FLS3, FMN/FHY, FMO GS-OX1, FP3, FRO1, FRS8, FRU, FTM1,
FUS9, G18F, G2484-1, GA20OX2, GA2OX2, GA2OX4, GAE3, GAF1, GAMMA CA2, GAMMA-TIP, GATA3, GATL3, GCL1, GEA6, GH9A4, GH9B8, GILP, GLT1, GME, GNL1, GolS10, GONST1, GPAT6, GPT1, GPT2,
GR1, GRP20, GSO1, GSR2, GSTF12, GSTU26, GT2, GTR1, GTR2, GulLO6, GUS3, HAI3, HAT14, HB51, HB6, HBP5, HCD1, HCF152, HCT, HD2B, HDA15, HDG2, HEXO3, HHP1, HHP2,
HIPL2, HIRA, HISN6B, HKL1, HKT1, HO2, HSFA1D, HSI2, HSL1, HSL2, HXK1, IAA15, IAA28, IBH1, IBS1, ILA, IMPA-5, IOS1, IP5PII, IQD19, IQD24, IQD25, IQD3, IREG3, IWS1,
JMT, KAB1, KAK, KAN2, KAT1, KAT3, KAT5, KCS6, KNAT7, KRP2, KT1, KUP9, LAC11, LAC5, LACS9, LAP1, LBD20, LCR12, LCR27, LCR29, LCR82, LHCA4, LHCB2.1, LHCB2.3, LHCB4.3,
LINC1, LIS, LOG2, LOG5, LOJ, LOV1, LOX1, LOX6, LPR1, LRB1, LRX3, LSH6, LUP5, LYM3, LysoPL2, MAKR2, MAPKKK18, MAPR3, MCM3, MDH, MEE26, MEE3, MEE32, MEE48, MEE51,
MEE69, MEI1, MES6, Mfl1, MHK, MIND, MIOX1, MIR159a, MIR164c, MIR169b, MIR169n, MIR395c, MIR396b, MIR413, MIR778, MIR858a, ML1, ML4, MLP-300B, MLP423, MLS, MMH-1, MOS1, MOS7, MOT1,
MP, MPK1, MRN1, MS2, MSH4, MSL5, MSP2, MSRB2, MSRB5, MSRB6, MSS1, MT1C, MTHFR1, MTHFR2, MTO1, MUG3, MYB104, MYB107, MYB3, MYB32, MYB3R-5, MYB4, MYB43, MYB49, MYB54,
MYB55, MYB6, MYB7, MYB73, MYB84, MYB87, MYB96, MYBR1, MYC4, MYR2, NAC001, NAC004, NAC010, NAC032, NAC049, NAC090, NAC2, NAC3, NADK3, NBR1, NCED3, NCED6, NCED9, NF-YA5, NF-YA6,
NF-YC9, NGA2, NGA3, NHX1, NIA2, NiaP, NIT1, NPC2, NPC4, NPR4, NPSN12, NPSN13, NRPB6A, NRT1.7, NRT2.2, NRT2.6, NSP2, NTRA, NTT, NUDT18, NUDT24, NUDT5, NUDT8, OBP1, OCT6,
OFP13, OPR2, OPT7, OTS2, OZF2, PA2, PAD4, PAL4, PAM68, PAP10, PAP11, PAP2, PAP24, PAP9, PARVUS, PBL1, PDF1A, PDLP3, PDLP4, PEN1, PEN3, PERK10, PERK2, PERK8, PES1,
PEX13, PEX3-1, PFA-DSP2, PGM2, PGN, PGSIP5, PHB6, PHOT1, Phox3, PHT1;4, PIN1, PIP5K2, PIRL2, PK1B, PKDM7D, PLC1, PLC9, PLP5, PLP9, PMH1, PMT5, PP2-A7, PP2-B15, PPCK1, PPOX,
PPX2, PRHA, PROPEP3, PRPS20, PRS, PSBY, PSD3, PSY, PTR5, PTR6, PUB26, PUCHI, PUM11, PUP11, PUP16, PUP3, PUX4, PVA12, PYR1, QQT1, QRT1, QRT3, QUL1, QWRF2, QWRF8,
RAB1A, RABA1f, RABA4E, RABG1, RALF1, RALF23, RAN1, RAPTOR1, RBOH F, RBOHD, RBP47C, RD21A, RD22, RECQ4A, RECQSIM, REV3, RHA1, RHA1A, RHA3B, RHM1, RIP2, RPB5D, RPN13, RRA2, RS40,
RS41, RSZ22a, RTFL15, RTFL5, RTV1, RUL1, RUP1, RUS6, RVE1, RWP1, S1P, SAC9, SAD2, SAM-2, SBE2.1, SBH1, SCL30, scpl25, scpl28, scpl39, scpl48, SCRL15, SCRL21, SD2-5, SDG16,
SDG2, SDG40, SEC15B, SEOR1, SERAT1;1, SGB1, SGR9, SHM7, SHT, SHY2, SIEL, SIP1, SIS3, SK1, SKP1, SLAH1, SLAH3, SmD3, SNOR77, SP1L4, SP1L5, SPCH, SPHK2, SPL11, SQP1,
SRF6, SRF7, SRF8, SS2, SS3, SSL3, ST2A, STP12, SULTR1;2, SULTR3;1, SUP, SUT4, SWEET12, SWEET3, SYP132, TBL16, TBL39, TBL7, TBL8, TCP12, TCP15, TCP8, TCP9, TED3, TET14,
TET16, TGA4, TGG2, TH8, Tic20-I, Tic22-IV, TIM23-3, TOP3A, TPD1, TPP, TPPF, TPPH, TPPI, TPPJ, TPR5, TRFL2, TRN1, TRX-M4, TSBtype2, TT10, TT4, TT7, TTG2, TUA3, TUB7,
UBC30, UBC33, UBP18, UF3GT, UGLYAH, UGT72B3, UGT72E3, UGT74D1, UGT78D1, UGT89B1, ULT2, UMAMIT1, UMAMIT12, UMAMIT32, UMAMIT36, UMAMIT41, UMAMIT6, UMAMIT7, UMAMIT8, UPB1, VAD1, VAMP725, VAMP727, VAP27-2, VEP1,
VIN3, VLN3, VLN4, VPS24.2, WDR5b, WNK9, WRKY10, WRKY39, WRKY48, WRKY56, WRKY65, WSD1, XBAT35, XIE, XPO1B, XTH31, XTH7, XYL1, YLS7, YSL7, YUC3, YUC5, YUC9, ZAT6, ZFP8,
ZW18, ZWI

Transcription factor: MYB121 (AT3G30210)
